Organism: Homo sapiens
Source: Enrichr library PFOCR Pathways 2023
Set type: genes read from a pathway figure of a published paper
Resource: https://pfocr.wikipathways.org/

Genes (10):
GMFG RAB7B RAB10 GMFG-PS LYST ARF6 TLR4 TMED7 VPS33B RAB7A

Set: PMC7904555 F2
Study: PMC7904555
